PMC3157269__F3
Homo sapiens, Harmonizome dataset PFOCR Pathway Figure Associations 2023

Sensing the HP-PRRSV infection by host cell (Pathway Figure Optical Character Recognition, )

Study: PMC3157269
Link: https://pfocr.wikipathways.org/figures/PMC3157269__F3.html
Set type: pathway

Genes (12):
ATP6V1B2, IRF3, IRF7, MYD88, NMI, SARM1, SBNO2, SOCS1, STAT1, TLR3, TLR7, TLR8
